# AKT1 (AKT serine/threonine kinase 1)

Organism: Homo sapiens
Source: KEA3, Cheng.KSIN library
Content: kinase-substrate interactions compiled by Cheng and colleagues

Substrates (220):
MED28, CDK9, CDKN1B, HTT, SNIP1, PLCG1, SMAD3, EP300, H2BC3, EZH2, METTL1, PCBP3, CELF1, PFKFB3, CTNNB1, CDCA7, NUCLEOLIN, SRSF1, SP140L, AR, ETS1, CFL2, NDRG2, ADRB2, ID2,
RNF11, BMX, IRAK1, EPHA2, MEF2C, SREK1, RUNX1T1, PRMT1, CCM2, TBC1D4, MISP, HCLS1, ZRANB2, PPP1CA, GATA2, HMOX1, PTPN1, MAP2K4, TWIST1, BCL10, XPA, TCEAL6, ACIN1, CD99L2, MDM2,
TSC2, CSRP3, FGR, TOPBP1, TRAT1, SLC9A1, POP7, AGAP2, DAXX, XIAP, UTP18, PHLDA2, FOXO4, RPS3, SYTL1, THRA, TBC1D1, PEA15, SRPK2, ARHGAP22, NR4A1, RBM17, MAP3K8, CLK2, YAP1,
RGCC, PHF20, HTRA2, BRAF, PLEKHA4, CBL, RELL2, S1PR1, GAS7, KCNH2, CSNK1G2, VCP, ACAP2, FANCA, ILF3, GSK3A, MAPK8, LTB4R2, STK3, BAD, ATXN1, CDK2, RAC1, AVEN, SMYD2,
CEP43, TSN, DNMT1, TRIP10, RXRA, FOXG1, MOK, BRCA1, CARHSP1, ZYX, NEUROD1, EDC3, ARFGAP2, HNRNPA1, SKI, CRAT, CCT2, GAB2, STK4, ZHX1, ALYREF, MST1R, ZFP36L1, WDR45B, SNRNP70,
CHGB, TAL1, FOXO1, MXD1, SYNJ2, WNK1, NIBAN1, ARFIP2, ERAL1, OTUD7B, TP53RK, YWHAZ, NCOA4, COPS6, DNAJB2, SLX4, CDKN1A, KHSRP, LUC7L2, RARA, NCF1, SMPX, CASP9, TTC3, FIP1L1,
ESR1, GSK3B, TEAD1, GATA1, SH3RF1, NRIP2, TFAM, CFLAR, NUP133, FOXA2, ITGB3, PINX1, MAPK1, CBY1, GTF2B, RICTOR, IRS1, MTA1, FOXN3, PIKFYVE, PCBP2, ANKRD2, NFATC3, PALLD, HNRNPK,
ACAP1, MAP3K5, TERF1, HJURP, GTF2E1, NNT, HSPB1, BCL11A, ADI1, BCL2L11, PRKCD, BRD2, CTTN, PDCD4, ZC3H11A, CHUK, MLX, GADD45A, MDFI, AKT1S1, YBX1, SOX9, RPS20, STAT6, NOC2L,
PPP1R13L, H3C1, PFKFB2, ABI2, PRKACA, FLNC, NUAK1, VIM, KLHL25, CHEK1, NOS3, WEE1, FOXO3, MAP3K11, MDM4, CCDC88A, TERT, HIRIP3, RANBP3, CDK2AP1
